Organism: Homo sapiens
Source: Harmonizome dataset PFOCR Pathway Figure Associations 2024
Set type: pathway
Association: protein-pathway associations extracted from figures in published literature
Measurement: association by literature curation

Genes (11):
CDC42, GRB2, MST1, RALGDS, RASGRF1, RASSF1, RHO, RIN1, SOS1, TBK1, TIAM1

Gene set: PMC10896898__F3
Recreated RAS signaling pathway (Pathway Figure Optical Character Recognition, )
Study: PMC10896898
Link: https://pfocr.wikipathways.org/figures/PMC10896898__F3.html
